GO term: ovulation
Species: Sus scrofa
Database: Gene Ontology annotations
Description: The release of a mature ovum/oocyte from an ovary.
Identifier: GO:0030728
Parent terms: is a multicellular organismal reproductive process; part of female gamete generation
Child terms with annotated genes: ovulation from ovarian follicle (1)
Aspect: biological process
Evidence codes: IEA electronic annotation

Genes annotated directly (1):
- NRIP1 (nuclear receptor interacting protein 1): involved in, IEA
